Organism: Danio rerio
Source: ZFIN single-gene phenotypes, by affected structure or process
Aspect: biological process

Genes whose perturbation gives this phenotype (2):
- ap1b1 (adaptor related protein complex 1 subunit beta 1): (decreased process quality) ap1b1<t20325/t20325> ZDB-PUB-130425-2; (decreased process quality) ap1b1<tm246a/tm246a> ZDB-PUB-130425-2
- ctbp2l (C-terminal binding protein 2, like): (decreased process quality) WT + MO2-ctbp2l ZDB-PUB-110316-35

Phenotype: angular vestibuloocular reflex
A vestibular reflex by which a response to an angular acceleration stimulus begins with an afferent nerve impulse from a receptor in the semi-circular canal and ends with the compensatory action of eye muscles. Signaling never reaches a level of consciousness.
Identifier: GO:0060006
Parent terms: is a vestibular reflex
